Organism: Homo sapiens
Source: Probes & Drugs

Targets (6):
- CYP2C9 (cytochrome P450 family 2 subfamily C member 9): biochemical pActivity 6.15
- CYP2B6 (cytochrome P450 family 2 subfamily B member 6): biochemical pActivity 5.05
- CYP2A6 (cytochrome P450 family 2 subfamily A member 6): biochemical pActivity 5.13; cellular pActivity 5.92
- CYP2D6 (cytochrome P450 family 2 subfamily D member 6 (gene/pseudogene)): biochemical pActivity 4.89
- CYP2C19 (cytochrome P450 family 2 subfamily C member 19): biochemical pActivity 6.68
- CYP2E1 (cytochrome P450 family 2 subfamily E member 1): biochemical pActivity 6.07

Compound: PD184165
